Organism: Danio rerio
Source: Alliance of Genome Resources disease annotations
Evidence codes: IEA electronic annotation

Associated genes (1):
- scarf2 (scavenger receptor class F, member 2): implicated via orthology, IEA based on SCARF2 (Hsa)

Disease: Van den Ende-Gupta syndrome
A syndrome characterized by severe contractual arachnodactyly, distinctive facial features, blepharophimosis, and absence of neurological involvement that has material basis in homozygous or compound heterozygous mutation in the SCARF2 gene on chromosome 22q11.21.
Identifier: DOID:0111699
Synonyms: blepharophimosis, arachnodactyly, and congenital contractures; Marden Walker Like Syndrome; Marden-Walker-like syndrome without psychmotor retardation; Marden Walker like syndrome without psychomotor retardation; SCARF2-RELATED CONDITION; VDEGS
Parent terms: is a autosomal recessive disease; is a blepharophimosis; is a syndrome; is a Arachnodactyly; is a Contracture; is a Multiple Abnormalities
